Organism: Rattus norvegicus
Source: Rat Genome Database disease ontology annotations
Evidence codes: ISO sequence orthology

Genes annotated directly (1):
- Shpk: ISO from OMIM; ISO from ClinVar PMID:25647543

Disease: SEDOHEPTULOKINASE DEFICIENCY
An autosomal recessive inborn error of metabolism characterized by increased urinary erythritol and sedoheptulose. (OMIM)
Identifier: DOID:9001808
Synonyms: ISOLATED SEDOHEPTULOKINASE DEFICIENCY; SHPKD
Parent terms: is a inherited metabolic disorder
